ZNF493 (zinc finger protein 493)
Homo sapiens, ChEA3, ARCHS4 co-expression library

Content: the 300 genes whose expression follows the factor's most closely across public RNA-seq samples

Co-expressed genes (300):
TTL, ARK2C, FEM1A, CFAP251, ARHGEF10, VDAC1P8, SRGAP1, ATF6, PDZD7, SALL4, SLC60A2P1, COG8, NOVA2, PCDHA4, MAS1, SCLY, ABCC9, ZNF445, HNRNPA1P54, ASB3, NTNG1, FKBP9P1, SLC9A4, SHISA9, DPPA4,
NABP1, OR7E94P, OSBPL6, RPAP2, SLC4A1, CLN5, CCDC122, HTATSF1P1, CICP27, ZNF891, INTU, WDPCP, KLHL33, GSTO2, KPNA5, TTC7B, ADAMTSL3, CA5A, CSF2RA, MYO15A, ZBTB8B, FZD5, FAM228B, CNR2, NUBPL,
ZBTB8A, WTIP, HERC2P8, HERC2P5, FRK, ZNF26, ASTN2, CFAP69, MGAT4C, SLC35E3, MIPOL1, GCM1, ATXN3, TMEM212, FAM221A, BPNT1, RPS6KA5, ZNF578, MPV17L, CCDC125, LYPD4, ADAM32, ORC4, ZNF688, ACOT11,
TCAF2, CYSLTR1, METTL21A, ZNF793, NDUFV3, GDPGP1, KIAA1328, DNAJB5P1, NAALADL2, ODF2L, GNRHR2, PGBD4, SLC25A45, CEP43, FSIP2, SLITRK5, HTN1, USP8, GPR137C, MCF2L2, ZNF431, TTC17, HLA-DQA1, SHOX, OPHN1,
ADAMTS4, SULT1B1, CCDC169, FAM124A, TBC1D8B, MYLK3, SFT2D2, ZNF562, INO80C, RHD, FBXO15, ZNF519, NOG, GPLD1, NEDD4, ZNF37BP, PCDHB1, PLEKHA1, EXOSC6, KIR3DX1, RASEF, HELB, HS3ST1, PLAG1, RAB12,
BTBD7P1, ZNF557, RPS3AP46, RNF122, SCAND2P, ZNF785, GADL1, SRD5A1, DMAC2L, LRRC74B, RILPL1, SPATA17, B4GALNT2, OLA1P3, ZNF506, AP4S1, AP1M1, KCNV1, POLR2J3, RPSAP48, MORN3, ABCA9, HMGN1P14, SCRG1, KCNJ15,
FAM110D, KCNB1, CDKL5, RBM22P2, NCALD, YIPF4, PIAS2, SCYL3, SPC25, CACNA1A, ZNF471, TIGD1, ATP9B, HEPACAM, C2CD3, ZNF556, HOOK3, GEMIN6, DNAL1, PPIAL4G, GLB1L3, ZNF670-ZNF695, ZC3H8, CHST6, EMX2,
PKD1L2, ZNF713, FGF13, ACBD7, TMEM192, NXNL2, ALG14, VRK3, CFAP54, TSLIG3C, TNRC6B, GRAMD4P3, STPG1, RNFT2, DNASE1, TRIM72, TOGARAM2, REXO1L1P, TMEM182, TEX9, SPATA6L, SSTR2, CCDC144A, SPTLC3, GANAB,
RUFY2, ZNF774, STK33, TCEANC2, RPLP0P2, COA8, GPR35, ZNF8, NEGR1, XKR4, PPIL6, HYKK, ZSCAN30, MOGAT3, GTF2IRD2, AKR1B15, CFAP92, CCDC30, CYB5R5, ZNF37A, CYP3A5, HCAR1, TFAP4, MARCKSL1P2, NPFFR1,
TPH2, TXN2, ZNF554, KCNJ2, FOXD2, ZNF333, MTO1, LRRC57, ZKSCAN3, VPS53, HNRNPA1P40, DPP6, PUS7L, RAB1B, ATP10B, C5AR2, SZRD1, CRB1, L2HGDH, AGO3, SEC61A1, KIF6, BCAS4, ZNF850, GK5,
EFCAB12, P2RX5-TAX1BP3, APH1A, SLC27A5, MFN1, P4HB, PDGFA, ZNF383, SLC25A16, FAM227A, PARP15, SDF4, ZNF382, PPP5D1P, TRIM73, XKR9, GALR1, FANCD2, ZDHHC15, SUZ12P1, SLC14A2, PEAK1, CSPG4P12, PDE11A, SLC35A3,
U2AF2, KCNE4, SULT1A1, CPEB1, CNKSR3, RPS6KA6, ASPA, ISY1-RAB43, FBXO48, MORC4, LRRC59, AVL9, KLLN, TMEM45A, TLCD2, PPARG, CRYBB2P1, MAB21L3, ZNF70, NEK5, PLEKHA3, CCDC90B, DNMT3A, METTL2A, SPINK9
